Structure: glomerular basement membrane of mature renal corpuscle
Species: Mus musculus
Database: Alliance of Genome Resources curated wild-type expression
Identifier: EMAPA:28251
Parent terms: part of glomerular tuft
Aspect: anatomical structure

Genes expressed here (7):
- Col7a1 (collagen, type VII, alpha 1): (TS26, immunohistochemistry) PMID:17251066
- Hspg2 (perlecan (heparan sulfate proteoglycan 2)): (TS28, immunohistochemistry) PMID:22222602
- Itgb1 (integrin beta 1 (fibronectin receptor beta)): (TS28, immunohistochemistry) PMID:23559562
- Lamb1 (laminin B1): (TS27, immunohistochemistry) PMID:8951069; (TS28, immunohistochemistry) PMID:7898049
- Lamc3 (laminin gamma 3): (TS28, immunohistochemistry) PMID:22222602
- Nid1 (nidogen 1): (TS28, immunohistochemistry) PMID:23559562
- Tjp1 (tight junction protein 1): (TS28, immunohistochemistry) PMID:18618131
